LINC01555 (long independently transcribed non-coding RNA 1555)
Homo sapiens, LncTarD

Positively regulated targets (1):
- NMU (neuromedin U): Colorectal cancer, cell invasion(+);cell migration(+); PMID 31144675
